meiotic spindle
Aspergillus nidulans FGSC A4, Gene Ontology annotations

A spindle that forms as part of meiosis. Several proteins, such as budding yeast Spo21p, fission yeast Spo2 and Spo13, and C. elegans mei-1, localize specifically to the meiotic spindle and are absent from the mitotic spindle.

Identifier: GO:0072687
Parent terms: is a spindle
Child terms with annotated genes: meiotic spindle pole (1); meiotic spindle midzone (1)
Aspect: cellular component
Evidence codes: IEA electronic annotation

Genes annotated directly (1):
- ANIA_05815 (aurora family serine/threonine-protein kinase): is active in, IEA

Further genes annotated to more specific terms (1):
klpA
